# Mixed cryoglobulinemia

Organism: Homo sapiens
Source: Enrichr library DisGeNET
Set type: genes associated with a disease
Resource: https://www.disgenet.org

Genes (41):
BCL2, CD27, CD40LG, CD44, CLU, CR2, CRYGD, CXCL10, CXCL13, CXCR3, ERVK-6, ERVW-1, EXT1, FCGR3B, FCRL4, FN1, GDE1, HLA-DRB1, IFNG, IFNL3, IGH, IL10, IL13, IL5, IL6,
ITGAX, LAG3, MIP, MIR155, MIR21, MIR26B, MPIG6B, RBM45, RTEL1, SERPINA13P, TLR2, TNF, TNFRSF25, TNFSF13B, TSLP, WDR11
